GO term: phospholipid transport
Species: Candida tropicalis MYA-3404
Database: Gene Ontology annotations
Description: The directed movement of phospholipids into, out of or within a cell, or between cells, by means of some agent such as a transporter or pore. Phospholipids are any lipids containing phosphoric acid as a mono- or diester.
Identifier: GO:0015914
Parent terms: is a lipid transport; is a organophosphate ester transport
Child terms with annotated genes: phospholipid translocation (5)
Aspect: biological process
Evidence codes: IEA electronic annotation

Genes annotated directly: acts upstream of or within, IEA (6):
- CTRG_00430 (aminophospholipid-translocating P4-type ATPase)
- CTRG_00431 (uncharacterized protein)
- CTRG_00456 (uncharacterized protein)
- CTRG_04696 (putative aminophospholipid-translocating P4-type ATPase)
- CTRG_05269 (aminophospholipid-translocating P4-type ATPase)
- CTRG_05626 (aminophospholipid-translocating P4-type ATPase)

Further genes annotated to more specific terms (3):
CTRG_00286, CTRG_02336, CTRG_02606
